Osteopathia striata cranial sclerosis
Homo sapiens, Enrichr library Rare Diseases AutoRIF ARCHS4 Predictions

Set type: genes associated with a disease
Resource: https://amp.pharm.mssm.edu/geneshot/

Genes (200):
SYT1 ZBTB18 ZER1 PSD PAQR6 LMTK1 GIT1 ATP2B2 AGAP2 KCNJ9 NRGN ZNF865 DNAJC6 CBX7 MAPK8IP3 PHYHIP ZMIZ2 PIP5K1C SBF1 TMOD2 CHD5 INTS1 WBP2 APBB1 RNF123
MYO18A DGKZ ATN1 PPP2R2C PI4KA CPLX1 GDI1 EHBP1L1 ABCA2 B3GAT1 PRR18 MPRIP DAAM2 GRK2 NLRP1 LMTK3 TSC22D4 KIAA0513 RPH3A AK5 SYP MAP1A ABR ADD1 GPRC5B
CAMKK2 MYRF DLG2 KCTD2 PTK2B PLEKHH1 CALM3 SNAP25 HPCAL4 PNMA8B PPP2R5B KIF1A BSN IQSEC1 LENG8 SPTBN4 RAB6B SIK3 PPP1R9B DENND4B SNRNP70 SYN2 TOM1L2 ATXN7L3 NDRG2
PACSIN1 LYNX1 CACNA1I CLSTN3 MLLT6 SLC12A5 RP5-1187M17.10 PKD1 SGSM2 APLP1 MAG THRA PRKAR1B FOXO4 MADD SNPH FBXL16 CADM3 SCAMP5 BTBD2 DNAJB2 RAPGEF5 SEPTIN5 DMTN PTGDS
NDRG4 CIC KIF5A GABBR1 ASPNAT SNAP91 RBM38 RAP1GAP FAIM2 PEX5L MAP3K10 CDK18 NCDN SEPTIN4 TPPP PPP3R1 HIP1R NBEAL2 TSPO2 VSNL1 STXBP1 PLEKHB1 LGI3 PKD1P1 SV2B
MINK1 DOCK3 ADAMTS7P1 OPALIN CARNS1 RALGDS PDZD4 SLC1A2 TMEM63A ANAPC2 PLP1 STX1B FAM163B ITPKB SPTAN1 SLC17A7 TMEM151B TMEM259 MTURN KCNA2 DNM1 PACS1 GAS7 RERE RP11-958N24.1
YPEL3 TNK2 SYN1 GNAT1 TMEM235 ARHGAP27 IDS PPP1R12C EPB41L1 TLE5 GRIN1 PRR12 SPOCK2 HCN2 ATP1A3 FAM168A CRTC1 MAPK8IP1 KLF13 ATP8A1 BRSK1 ERMN SLC6A17 MOBP SUN2
FBXO41 FKBP8 ABCA7 RIMS3 NGEF TEF GNAO1 VAMP2 WNK1 WDTC1 MTSS2 SKI CAMK2A CAMTA2 FAM53B LRCH4 ACAP3 CPLX2 HECTD4 ITPK1 PITPNM1 MAN2A2 DLG4 SRRM2 TUBB4A
